Sterile alpha motif domain containing (SAMD)
Homo sapiens, HGNC gene groups

Identifier: HGNC group 760

Members (88):
ANKS1A, ANKS1B, ANKS3, ANKS4B, ANKS6, ARAP1, ARAP2, ARAP3, ASZ1, BFAR, BICC1, CASKIN1, CASKIN2, CNKSR1, CNKSR2, CNKSR3, DDHD2, DGKD, DGKH, EPHA1, EPHA10, EPHA2, EPHA3, EPHA4, EPHA5,
EPHA6, EPHA7, EPHA8, EPHB1, EPHB2, EPHB3, EPHB4, EPHB6, INPPL1, KAZN, KIF24, L3MBTL1, L3MBTL3, L3MBTL4, LRSAM1, PHC1, PHC2, PHC3, PPFIA1, PPFIA2, PPFIA3, PPFIA4, PPFIBP1, PPFIBP2, PPP1R9A,
SAMD1, SAMD10, SAMD11, SAMD12, SAMD13, SAMD14, SAMD15, SAMD3, SAMD4A, SAMD4B, SAMD5, SAMD7, SAMD8, SAMD9, SAMD9L, SAMHD1, SAMSN1, SARM1, SASH1, SASH3, SCMH1, SCML1, SCML2, SCML4, SEC23IP,
SFMBT1, SFMBT2, SGMS1, SHANK1, SHANK2, SHANK3, STIM1, STIM2, TNKS, TNKS2, USH1G, WDSUB1, ZCCHC14
